primary hyperaldosteronism
Danio rerio, Alliance of Genome Resources disease annotations

An adrenal gland hyperfunction disease that results in the overproduction of aldosterone by the adrenal glands.

Identifier: DOID:446
Synonyms: aldosteronism; hyperaldosteronism; primary aldosteronism
Parent terms: is a adrenal gland hyperfunction
Child terms with annotated genes: familial hyperaldosteronism (6); ACTH-independent macronodular adrenal hyperplasia (3); glucocorticoid-remediable aldosteronism (1); Bartter disease (11)
Evidence codes: IEA electronic annotation

Associated genes (9):
- crhb (corticotropin releasing hormone b): implicated via orthology, IEA based on Crh (Rno)
- cybb (cytochrome b-245 beta chain): marker via orthology, IEA based on Cybb (Rno)
- cyp11c1 (cytochrome P450, family 11, subfamily C, polypeptide 1): implicated via orthology, IEA based on CYP11B1 (Hsa), CYP11B2 (Hsa)
- drd2a (dopamine receptor D2a): implicated via orthology, IEA based on Drd2 (Mmu)
- drd2b (dopamine receptor D2b): implicated via orthology, IEA based on Drd2 (Mmu)
- nr3c1 (nuclear receptor subfamily 3, group C, member 1 (glucocorticoid receptor)): implicated via orthology, IEA based on Nr3c1 (Mmu)
- ren (renin): marker via orthology, IEA based on REN (Hsa)
- serpina1 (serpin peptidase inhibitor, clade A (alpha-1 antiproteinase, antitrypsin), member 1): marker via orthology, IEA based on Serpina1 (Rno)
- serpina1l (serine (or cysteine) proteinase inhibitor, clade A (alpha-1 antiproteinase, antitrypsin), member 1, like): marker via orthology, IEA based on Serpina1 (Rno)

Further genes annotated to more specific terms (20):
kcnj1a.1, armc5, gnas, clcnk, kcnj1a.3, kcnj1a.6, kcnj5, clcn2b, kcnj1b, bsnd, kdm1a, cacna1hb, ndnl2, cacna1ha, kcnj1a.5, kcnj1a.2, clcn2a, slc12a1, kcnj1a.4, clcn2c
